ChaGo-K-1
Homo sapiens, Enrichr library DepMap WG CRISPR Screens Broad CellLines 2019

Set type: genes whose CRISPR knockout reduces the fitness of a cancer cell line
Resource: https://depmap.org/

Genes (252):
ABCB10, ABT1, ACOT12, ADAR, ADSS2, ANKMY2, ANKS6, ARHGAP11B, ARID3A, ARMC6, ASF1B, ASH2L, ATIC, ATP5MG, ATP5PB, ATP5PF, ATP5PO, ATP6V0D1, ATXN7L3, AZIN1, BCAN, BCCIP, BET1, BOLA2, BRD2,
BRD8, BTF3, CAB39, CAD, CAPN9, CCDC144A, CCDC144NL, CDC42SE1, CDCA3, CEP55, CEP68, CHLSN, CHTOP, CIT, CLK2, CLPB, CLPS, COG5, COG6, COG7, CPAMD8, CS, CSH2, CUL7, CWC25,
CYB5B, CYP4F11, DCAF15, DDX19B, DDX39B, DHFR2, DNAJC19, DNMT1, DPPA5, DTX2, EAF1, EAPP, EED, EIPR1, ENY2, EP300, ESPN, FBXL5, FDX2, FIS1, FLII, FMO1, FOXL2, FOXM1, FPGS,
FUBP1, GART, GATA3, GOLGA6B, GOLGA6D, GOLGA6L10, GOLGA6L6, GOLGA8R, GTF2F1, GTF2H2, GTF2I, GTSE1, H2AC14, H2AC18, H2AC7, H2BC10, H2BC15, H2BC18, H2BC21, H2BC3, H4C12, HAPLN2, HAX1, HDAC4, HEXIM1,
HMCES, HNRNPA1L2, HSD11B1L, IER3IP1, IGSF3, INO80B, INTS12, IRS2, JHY, KCTD10, KLF7, KMT2D, KMT5A, KNTC1, KRT17, KRTAP19-3, KRTAP5-9, LCE3A, LCN10, LEMD2, LIN52, LLPH, LSM10, LTBP3, LUC7L2,
MAD2L1BP, MAST3, MCRS1, MED27, MEX3A, MINDY2, MMACHC, MRPL37, MRPL51, MRPS28, MTHFD1, MTR, MTRNR2L1, MZF1, NAGLU, NAMPT, NBPF6, NFATC2IP, NMNAT1, NPIPA5, NPIPB5, NPIPB6, NPM3, NSMCE4A, NSRP1,
NXT1, OGFR, OPA1, OR10C1, OR8A1, OSBP, OXA1L, PAICS, PALB2, PDCD6IP, PDE4D, PDS5A, PFAS, PFDN4, PIP5K1A, POLR2M, POM121, POMP, PPIAL4D, PPME1, PRKACA, PRKAG1, PRP4K, PSMD9, PTDSS1,
PTGES3, PTMA, PTP4A1, RAB4A, RAC3, REXO2, RFC1, RFFL, RFK, RNF123, RPIA, RPL13A, RPS10, RPUSD3, SACK1C, SCNM1, SCRN2, SCYL1, SET, SGPP1, SLC3A2, SLX9, SMUG1, SNRPB2, SOCS3,
SP2, SPDYE1, SPRR2G, SPTSSA, SUCO, SYT15, TAPT1, TBC1D16, TBC1D29P, TBP, TENT4B, TEPSIN, TMEM127, TMEM167A, TMEM230, TMEM242, TMT1A, TOMM70, TREML2, TRIP12, TRIP13, TRIT1, TRNP1, TSC22D2, TUBA1A,
TVP23C, TWF1, TYMS, UBE2C, UMPS, UPF3A, UQCC1, UTP6, VCPIP1, VPS52, VPS54, WBP4, YIPF5, YME1L1, YPEL1, ZBTB7B, ZC3H13, ZCCHC7, ZDHHC7, ZFP57, ZNF133, ZNF138, ZNF195, ZNF506, ZNF728,
ZNF862, ZNF91
